Organism: Nakaseomyces glabratus CBS 138
Source: Gene Ontology annotations
Aspect: biological process
Evidence codes: IEA electronic annotation

Genes annotated directly (1):
- CAGL0M13277g: acts upstream of or within, IEA

GO term: UTP biosynthetic process
The chemical reactions and pathways resulting in the formation of UTP, uridine (5'-)triphosphate.
Identifier: GO:0006228
Synonyms: UTP anabolism; UTP biosynthesis; UTP formation; UTP synthesis
Parent terms: is a nucleoside triphosphate biosynthetic process; is a pyrimidine ribonucleoside triphosphate biosynthetic process; is a pyrimidine ribonucleotide biosynthetic process; is a UTP metabolic process
